Organism: Homo sapiens
Source: DisGeNET, curated associations
Class: Disease or Syndrome

Associated genes (7):
- ALDH1A3 (aldehyde dehydrogenase 1 family member A3): score 0.30; ORPHANET; 1 papers
- SIX6 (SIX homeobox 6): score 0.30; ORPHANET; 0 papers
- OTX2 (orthodenticle homeobox 2): score 0.30; ORPHANET; 1 papers
- SOX2 (SRY-box transcription factor 2): score 0.30; ORPHANET; 1 papers
- GDF3 (growth differentiation factor 3): score 0.30; ORPHANET; 1 papers
- RAX (retina and anterior neural fold homeobox): score 0.30; ORPHANET; 1 papers
- VSX2 (visual system homeobox 2): score 0.30; ORPHANET; 1 papers

Disease: MICROPHTHALMIA, ISOLATED 1
UMLS: C1855052
